# Rnf20 (ring finger protein 20)

Organism: Mus musculus
Source: ChIP-Atlas target genes
Method: ChIP-seq peaks within 1 kb of the transcription start site, averaged over public experiments; at most 1,000 genes are listed

Genes ranked by mean peak score (851):
Asmt, Pgk1, Oasl1, Hjurp, A730008H23Rik, Sspn, Crebzf, Nme1, Zfp41, H1f2, Slc35a5, Atg3, Prex1, Uchl5, Ro60, Gm2a, Plrg1, Psmc4, Vps18, Polk, Eepd1, Cert1, Trappc9, Eef2kmt, Plekhg2,
H2bc6, H1f4, Znrf3, Ndufab1, Trappc2l, Galns, Iqgap1, Psmd3, Atox1, Slc19a2, Ifrd2, Get4, Inpp5f, Them4, Epg5, Pus7l, Irak4, H1f3, Ppp1r21, Eapp, Pcid2, Cul4a, Tsga10, Pdk1, H2ac18,
Tmem123, Rnft1, Psmc6, Mnd1, Dhx8, Ddost, Dcaf12, Smg1, Ankrd50, Esd, Zdhhc20, Xpc, Lsm3, Eif2ak4, Sema4d, Pxn, Afg3l2, Iffo2, Mtrf1l, Pknox1, Twsg1, Usp28, Gtf3c6, Mims2, Ppp1r2,
Polr2e, Birc5, Wipi1, Pias1, Eeig2, Add3, Rgs1, Rab22a, Rrp8, Ilk, Zfp398, Rbis, Lonp2, Fbxo6, Acsl1, Zc3h15, Lrrfip1, Zfand1, Arpc2, Usp12, Pdp1, Napepld, Marf1, Kbtbd7, Hspbp1,
Ulk1, Mcrs1, Eif4ebp2, 5031439G07Rik, Farp2, Afg1l, Opn3, Ptpn4, Ppm1a, Gorasp2, Rps20, Pkd1, Zfp13, Kifc1, Cdkn2aip, Asxl2, Ccna2, Cbl, Baiap2, Pot1a, Esyt2, Ankrd37, Tbc1d23, H4c11, Csgalnact2,
Tnfaip8, Sergef, Chaf1b, Ccdc14, Usp7, Metap1, Limk1, Htra2, Qtman, Gins4, Vps26c, Nsfl1c, Ndrg1, Abcb9, Bltp2, Rab3ip, Pten, Ndufv2, Mob4, Mindy2, Usp3, Ssbp1, Trpm7, Trim34a, Raly,
Larp1b, Anxa5, Ankle2, 1810062G17Rik, Smc6, Myo1d, Gen1, Arih1, Zbtb37, Vamp3, Skp2, Rps29, Rffl, Prpf18, Mtmr10, Lmbrd2, Tpmt, Orai1, Ninj1, Kdm1b, Gpatch2l, Trmt1l, Swt1, Lemd2, Inpp5k,
Eif4a1, Tcf4, Pkn2, Kremen1, Birc3, Smim8, Sdhc, Pcnx4, Mpz, Fam3c, Gm13285, Gm13272, Art2b, Alg1, Ythdf2, Uso1, Spsb1, Slc25a40, Lnpep, G3bp2, Dbf4, Bard1, Uqcc2, Mapkbp1, Heatr1,
Fem1c, Ddx20, Cpsf1, Avl9, Txk, Spryd7, Sfr1, Plekho2, Clic4, Ccnt2, Pip4k2a, Itprid2, Crocc, Tctn1, Tbc1d13, Rgcc, Hibch, Gm13279, Gm13278, Atic, Yars1, S100pbp, Mrpl39, Jak3, H4c3,
Gimap7, Aph1c, Matcap2, Tab1, Sertad2, Scaf11, Ep400, Dop1b, Cox18, Tatdn2, Klhl36, Angel1, Tpst2, Rhpn2, Rasgrp1, Pim1, Inpp5a, Brpf1, Trim12a, Prkab2, Pmm1, Fam177a2, Fam177a, Ddhd1, Atp6v0a1,
Ppif, Poldip3, Nbeal2, Mtf2, Mtch2, Ipo9, Ift46, Edem1, Dgcr2, Taf4, Slc8b1, Pex3, Ddx47, Cpt2, Akap10, Adat2, Zfp639, Urm1, Trim21, Thg1l, Tdp1, Tacc1, Sp4, Prdx3, Kctd5,
Gins2, Efcab11, Cipc, Arrdc1, Ahsa2, Zfpm1, Txn1, Tpm1, Snx2, Nudt7, Nip7, Itpr3, Ikbip, Glrx2, Cox7a2, Cog8, Apaf1, Bbln, Zbp1, Snrpd3, Snrpd1, Sirt6, Serac1, Pwwp3a, Polg2,
Phax, Lss, Gucd1, Gtf2h5, Gosr1, Fbxl3, Bms1, Avpi1, Ankrd24, Anapc4, Aldh7a1, Uspl1, Supt4a, Stim2, Mrpl45, Dazap2, Camsap1, Slc39a13, Shld2, Sh3bp4, Ripk2, Glud1, Dock10, Atp11b, Zbtb2,
Ing4, Erlin2, Vps36, Tspan14, Tbc1d14, Rpl31, Pip5k1c, Pds5b, Diaph1, Rngtt, Rab11fip5, Pttg1ip, Id3, Hmgn2, Gtf3c1, Fzr1, Fam220a, Katnip, Cnot10, Timm13, Rrm2b, Mief1, Atosa, Auh, Aacs,
Tnfaip1, P2rx4, Ndufs7, Ift20, Ctnnb1, Brat1, Zc3h18, Tuft1, Tspan17, Tomm5, Spout1, Slc3a2, Rxylt1, Ost4, Ndrg2, Mtres1, Med6, Impa2, Haus5, Ccdc9, Usp25, Stag1, Scaf8, Relb, Rab33b,
Ptges3, Hs6st1, Hibadh, Dazl, Rbbp6, Ran, Mapk8, Adss, Ube2g1, Mad2l1, H4c18, H1f5, Gpbp1, Cnep1r1, Celf1, Acss2, Irf1, Syf2, Slc25a1, Setdb1, Rell1, Pacs1, Orc4, Ntmt1, Mbtps1,
Mbd5, Irf9, Icmt, Hps6, Helb, Eif4b, Disp1, Blvrb, Runx3, Rsf1, Nucb1, Insl6, Gins3, Dgkz, Chmp5, Bag1, Aco1, Aamdc, Zfp78, Traf3ip2, Strn, Specc1l, Mrps16, Hsdl2, H2ac19,
Timcc, Ctnnbip1, Aldh18a1, Zfp142, Serhl, Rock1, Rab2a, Pold3, Picalm, Mmd, Klf3, Gimap3, Gigyf2, Get1, Eps15l1, Bcs1l, Ap5z1, Plk3, Phlda1, Npc2, Isca2, Immp2l, Golga5, Fam219a, Dnai1,
Zfp664, Top3b, Slco4a1, Rnf31, Ptpn1, Psme2, Pcbp2, Haus6, Gm13287, Gm13275, Ebag9, Celsr1, Ccdc92, Cast, Tmem65, Sde2, Phf20, H3c6, Gm13290, Gm13289, Gm13283, Bptf, Atxn7l1, Zfp7, Polr1f,
Tmem86a, Senp2, Rassf7, Rab14, Ptcd1, Ikzf5, Gpx1, Faap100, Exosc6, Dcp1a, Cpsf4, Cdc34, Ccp110, Adprs, Acadsb, Uba3, Smarcc1, Slc29a3, Sf3b6, Rnf149, Otud7b, Grcc10, Dip2b, Ddb2, Cd82,
Scap, Nmt2, Mfsd8, Gpcpd1, Bcl11b, Alkbh7, Abl2, Tigd2, Smarca4, Scaf4, Rc3h1, Inpp4a, Hsp90aa1, Fam193a, Drap1, Ddx24, Cd96, Ccdc171, Abhd17a, AI837181, Trim3, Svbp, Mbd2, Hacd2, Usp20,
Rc3h2, Ndufa5, Ncoa3, Lims1, Lig4, Gm13288, Gale, Brf1, Bfar, BC005624, Asb15, Usp32, Tox4, Tbc1d10c, Rrbp1, Rab2b, Ppp1ca, Ndufv1, Fam221a, D030056L22Rik, Coq10a, Cltc, Bclaf1, Spmip4, Zfp341,
Vkorc1l1, Tmem87b, Tbc1d15, Suco, Slc25a17, Sec61a1, Prpsap2, Pofut2, Phf7, Noxo1, Morc3, Gfer, Bap1, Wdr20, Tax1bp3, Strada, Slc37a4, Ppp1ccb, Ppp1cc, Mtmr3, Micos13, Emc6, BC029722, Amz2, Tnfaip3,
Ralgapa2, Mlxip, Klf2, Dhx16, Dhodh, Ccnc, Yif1b, Wdr45b, Ubox5, Top1mt, Rnf214, R3hdm2, Prrc1, Pcsk7, Nsun5, Klhl9, Itgb1bp1, Fastkd5, Fam20b, Edrf1, Ctla2a, Cpsf3, Coro1c, Cdkn2d, Anapc11,
Alyref, Afap1, Acer3, Acer2, Abhd17c, Rpl3, Mrpl17, Dennd1a, Ylpm1, Slain2, Scrib, Rnaset2b, Kctd6, Il2ra, Gfod1, Fra10ac1, Eloa, Cdk5, Cdc42se2, Bsg, Abhd11, Polr1has, Polr1h, Ubxn6, Hdgfl2,
H3c10, Cep120, Xylt2, Sc5d, Eif3m, Clec2d, Aen, Rpl5, Rel, Paqr3, Papolg, Mcl1, Habp4, Tesk1, S100a3, Rap2b, Pou2f1, Nampt, Mrpl38, Gm27021, Frmd6, Emc8, Cox4i1, Zfp87, Pdss1,
Nolc1, Itk, Hif1a, Alcam, AI467606, Pik3cb, C330018D20Rik, AI413582, Tpk1, Mcm9, Map2k4, Kifc2, Iqgap2, Ddx55, Cyhr1, Ccne1, Ccin, Atxn2l, 4921524J17Rik, Nsmce1, Xtbd1, Cbfa2t2, Ap1b1, Actl6a, Ubxn1,
Trappc3, Tbl2, Sumf2, Rnf24, Rnf216, Rbfa, Pum2, Odc1, Mcfd2, Lrpap1, Limk2, Lap3, Gdpgp1, Dennd10, Cib1, Cars1, Caprin2, Zbed4, Spen, Slc12a7, Rnf115, Rfc4, Ppard, Polr3c, Ncbp3,
Mrps18c, Mrpl44, Kri1, Helq, Gsto2, Dynlt2a2, Dynlt2a3, Ehd1, Dgkd, Chid1, Cenpw, Atp1b3, Apc, Ermardl2, Zfp36l1, Utp3, Trappc8, Tnfrsf9, Sys1, Ranbp3, Eif2s1, Cyren, Cdv3, Birc6, Atp6v1d,
Acy1, Ywhab, Snx1, Dnpep, Dennd6b, Zfp715, Oma1, H3c15, H3c14, Etfrf1, Dhx30, Dnai7, Srsf4, H4c4, Depdc5, Zfp113, Spink10, Plin3, Otud4, Nfyb, Lin54, Fbxo38, Bbs9, Ap4e1, Tars3,
Sec31a, Cep70, Ahcyl1, Zhx1, Ywhah, Mesd, Gm13277, Garnl3, Ephb6, Banp, Sbno2, Plag1, LOC114841036, H2bc18, Fkbp2, Ddx52, Btg1, Xrcc5, Taf1c, Surf6, Serinc5, Rtf2, Ptpn22, Myo10, Msh6,
Marchf6, Kpna3, C2cd5, Apeh, Snrpe, Sik2, Prr12, Eya3, Cmc1, Zfp652, Rfx2, Hrob, Gpr155, Dipk2a, Agfg1, Rbm15b, Mthfd1l, H3c7, Esco1, Dot1l, Cox14, Arl4c, Ptpn12, Mtmr6, Herpud2,
Srebf2, Serpina3g, Rara, Mzt1, Isy1, Fdxacb1, Bora, Ahi1, Abhd18, Cfap68, Ttll13, Slc22a5, Zdhhc12, Psmb6, Homer1, Axin1, Pstpip1, Man1c1, Ccar1, Suclg2, Sh3gl1, Sfxn2, Poc5, Nomo1, Marchf2,
H4c17, Arl3, Aebp2, Rps6ka5, Klhl26, Gtf2a1, Zswim6, Tmem208, Tmem167b, Tm2d2, Nek7, Fbxl9, Adam9, Dusp5, Tex2, Slc17a5, Mafa, Usp42, Rfk, Cep55, Nras, Pcmtd1, Mapk6, Vps29, Rad9b,
Ippk
